Organism: Homo sapiens
Source: Probes & Drugs

Targets (7):
- MAPK1 (mitogen-activated protein kinase 1): biochemical pActivity 6.1
- HTT (huntingtin): biochemical pActivity 5.0
- RORC (RAR related orphan receptor C): biochemical pActivity 4.62
- MEN1 (menin 1): biochemical pActivity 4.55
- HSD17B10 (hydroxysteroid 17-beta dehydrogenase 10): biochemical pActivity 4.9
- KMT2A (lysine methyltransferase 2A): biochemical pActivity 4.55
- LMNA (lamin A/C): biochemical pActivity 4.95

Compound: PD229523
